GOBP_DNA_BIOSYNTHETIC_PROCESS
Mus musculus, MSigDB 2026.2.Mm, GO biological process

DNA biosynthetic process

Exact source: GO:0071897

Members (165):
Pold4, Hgf, Ahr, Tinf2, Atr, Atm, Xrcc5, Htr2a, Hrob, Lox, Dscc1, Pola2, Dach1, Sprtn, Ctc1, Gnl3l, Gfer, Cct2, Ptges3, Cdk2, Dnajc2, Pold1, Nat10, Chtf8, Camk2d,
Rev3l, Sycp3, Npm1, Dcp2, Wrap53, Gsk3b, Fgfr4, Rfc5, Polh, Hnrnpu, Trp53, Spata22, Pola1, Lig3, Tert, Smoc2, Wrnip1, Nfatc1, Nppc, Pdgfrb, Pole2, Rrm1, Pml, Smpd3, Crhr2,
Naf1, Dkc1, Pot1b, Vcp, Nox4, Stn1, Parp10, Poll, Tk1, Meaf6, Trex1, Sh2b1, Hmbox1, Rpa1, Tex12, Rfc3, Cct8, Gja1, Ptger2, Jade1, Vegfa, Hnrnpd, Rfc2, Ten1, Nhp2,
Fbxo4, Poln, Exosc10, Dntt, Acd, Ing5, Pif1, Primpol, Parn, Src, Tent4b, Arrb2, Terf2, Sirt1, Pold2, Kat7, Tnks, Cdk1, Pak3, Lig1, Ankrd1, Phb1, Tcp1, Wrn, Hnrnpa1,
Egf, Fzr1, Poli, Mad2l2, Zbtb1, Terc, Adipoq, Nop10, Tfdp1, Rad50, Cct4, Cct7, Jade2, Poldip2, Chtf18, Polg, Pole, Cyp1b1, Pot1a, Cdkn2d, Polk, Cct5, Pam16, Pdgfb, Ddx39b,
Rrm2, Faap20, Pcna, Sphk1, Ptger4, Jade3, Pclaf, Prkd2, Polm, Wnt3a, Cct6a, Dusp1, Gar1, Dtl, Rrm2b, Pold3, Polq, Tnf, Ccna2, Polb, C3ar1, Tep1, Rev1, Kcnk2, Rgn,
Cct3, Cdkn1a, Terf1, Ctnnb1, Chek1, Pinx1, Ing4, Gch1, Ptk2b, Niban2, Fgf2, Lig4, Polg2, Sycp1, Rfc4
